Organism: Drosophila melanogaster
Source: Alliance of Genome Resources curated wild-type expression

Genes expressed here (2):
- sli (slit): (adult stage, in situ reporter) PMID:20667917
- en (engrailed): (adult stage, in situ reporter) PMID:9187141

Structure: adult abdominal segment posterior compartment
Any adult segment posterior compartment (FBbt:00111574) that is part of some abdominal segment (FBbt:00000021).
Identifier: FBbt:00111595
Parent terms: is a adult segment posterior compartment; part of adult abdominal segment
